Organism: Homo sapiens
Source: Rat Genome Database disease ontology annotations
Evidence codes: EXP inferred from experiment; IAGP association of genotype and phenotype; IDA direct assay; IEA electronic annotation; IEP expression pattern; ISO sequence orthology; ISS sequence or structural similarity

Genes annotated directly (319):
- GABRA6: EXP from CTD PMID:18923069
- TNF: EXP from CTD PMID:16478754; IAGP PMID:15927374
- KIAA1586: IAGP from ClinVar PMID:21681106
- CCL2: EXP from CTD PMID:18486454
- YWHAH: IEA from GAD PMID:15118671
- BRD1: susceptibility, IAGP PMID:16924267
- NTF3 (neurotrophin 3): EXP from CTD PMID:18572319
- NCAM1: IEP PMID:30664618
- GSK3B: EXP from CTD PMID:14745448; IAGP PMID:16397405; IDA PMID:14745448; 2 more
- ZNF804A: EXP from CTD PMID:18677311; IAGP from ClinVar PMID:21681106; ISS from MouseDO
- CNTNAP2: EXP from CTD PMID:20157312; IAGP from ClinVar | susceptibility, IAGP PMID:23123147
- NR3C1: EXP from CTD PMID:14708030
- KCNB1 (potassium voltage-gated channel subfamily B member 1): EXP from CTD PMID:26240432
- VIPR2: EXP from CTD PMID:21285140; IAGP from ClinVar PMID:21681106
- THBS1 (thrombospondin 1): EXP from CTD PMID:21822266
- DDHD2: EXP from CTD PMID:33462483
- DRD2: EXP from CTD PMID:10831489; IEP PMID:20067857; IEP PMID:20813060
- ACOT6: EXP from CTD PMID:21822266
- SRSF1: EXP from CTD PMID:16223876
- HINT1: EXP from CTD PMID:17203012
- CALY: IEP PMID:12622665; IEP PMID:16786528
- AGER: susceptibility, IAGP PMID:22146151
- PIK3CD: ameliorates, ISO PMID:22689948 | susceptibility, IAGP PMID:22689948
- SP4: EXP from CTD PMID:19401786; ISS from MouseDO
- TAC1: EXP from CTD PMID:15845098
- VWF: IEP PMID:19839997
- PAK1 (p21 (RAC1) activated kinase 1): IDA PMID:22458949
- PHB1: EXP from CTD PMID:18504422
- L1CAM: susceptibility, IAGP PMID:11425011
- BORCS7: EXP from CTD PMID:27158905
- SETD1A: IAGP from ClinVar; IAGP from ClinVar PMID:26974950; ISS from MouseDO
- SLC6A3: EXP from CTD PMID:16762269; IAGP from ClinVar PMID:25741868; IAGP from ClinVar PMID:38054408; 1 more
- CHRNA7: IAGP PMID:9012828; ISS from MouseDO
- NTSR1 (neurotensin receptor 1): EXP from CTD PMID:20659557; IAGP
- GLUL: IEP PMID:18562176
- ITGA8 (integrin subunit alpha 8): treatment, IAGP PMID:23153507
- ZKSCAN4: EXP from CTD PMID:22037552
- OR4C46: EXP from CTD PMID:21822266
- TRAPPC9: IAGP from ClinVar PMID:21681106
- TP53: EXP from CTD PMID:18583979
- ACTR3: IEP PMID:16491132; ISO PMID:23942359
- LAMA1 (laminin subunit alpha 1): EXP from CTD PMID:21743468
- PAK2: EXP from CTD PMID:20691406
- MIR137: EXP from CTD PMID:21926974
- PIK3CB: EXP from CTD PMID:21743468
- HRH1: EXP from CTD PMID:1912125
- RPS6KA3: IAGP from ClinVar PMID:25741868
- SCN4A: IAGP from ClinVar PMID:1310898
- PPP1R1B: IAGP PMID:23295814; ISO PMID:22820052
- ADAMTS3: EXP from CTD PMID:21822266
- PARD3B: IAGP from ClinVar PMID:21681106
- CACNA1I: IAGP PMID:28725167; IAGP PMID:29308060
- UFD1: IAGP PMID:11496370
- PVALB: EXP from CTD PMID:14708030
- ARPC1B: IEP PMID:15098003
- PDE11A: IAGP from ClinVar PMID:21681106
- GC: EXP from CTD PMID:25821032
- CP: EXP from CTD PMID:16842975
- PPP3CB: IEP PMID:15820226; ISO PMID:29214423
- IL2RA: EXP from CTD PMID:8067274
- HSPA1B: IAGP PMID:18299791
- DTNBP1 (dystrobrevin binding protein 1): EXP from CTD PMID:18583979; IAGP PMID:12474144; IAGP PMID:15345706; 1 more
- HSPA1A: IAGP PMID:18299791
- TMLHE: IAGP from ClinVar PMID:21681106
- MECP2: IAGP from ClinVar PMID:28492532
- NDUFV2: EXP from CTD PMID:19135101
- VPS39 (VPS39 subunit of HOPS complex): EXP from CTD PMID:23042115
- BCHE: IEP PMID:22123563
- FGF1: IAGP PMID:17893707
- BDNF: EXP from CTD PMID:12951204; IEA from GAD PMID:15118671
- SYN2: EXP from CTD; IAGP from ClinVar PMID:25741868 | susceptibility, IAGP from OMIM
- PPP1R9B: IEP PMID:15465982
- TRRAP: EXP from CTD PMID:21822266
- ULK4 (unc-51 like kinase 4): IAGP from ClinVar PMID:21681106
- PLXNA2: EXP from CTD PMID:18583979
- EDEM2: EXP from CTD PMID:21822266
- COL3A1: EXP from CTD PMID:21822266
- NRG1: EXP from CTD PMID:12145742; ISO PMID:20467458; ISO PMID:28981869; 1 more
- ATN1: IAGP PMID:9184318
- KIF5C: IAGP PMID:24581549
- HSPA1L: IAGP PMID:18299791
- GRIN2D: EXP from CTD PMID:19856012; IEP PMID:19856012
- DNMT1: IEP PMID:17264840; ISO PMID:22564440
- APOL2: EXP from CTD; IAGP from OMIM
- AVP: EXP from CTD PMID:3567260 | susceptibility, IAGP PMID:21899794
- ATP5F1C: ISO PMID:30142370
- ANK3: IEP PMID:21893642 | susceptibility, IAGP PMID:21893642
- KDM5C (lysine demethylase 5C): ISO PMID:23932495
- TBP: IAGP PMID:16054804
- MIR30E (microRNA 30e): IAGP PMID:20347265
- SLC6A4: EXP from CTD PMID:18583979
- FGFR1 (fibroblast growth factor receptor 1): EXP from CTD PMID:16861106
- SLC26A7: EXP from CTD PMID:21822266
- SAP30BP: EXP from CTD PMID:21822266
- PRODH (proline dehydrogenase 1): EXP from CTD PMID:16234811
- MTOR: EXP from CTD PMID:21822266 | treatment, ISO PMID:23027611
- IL10: IAGP PMID:11922883
- AKT1: EXP from CTD PMID:14745448; IAGP PMID:14745448; IAGP PMID:17825267; 4 more
- PITPNM1: EXP from CTD PMID:21822266
- WDR11: EXP from CTD PMID:21822266
- DAOA: EXP from CTD; IAGP from OMIM | susceptibility, IAGP PMID:14966479
- GAD2: EXP from CTD PMID:15560956; IDA PMID:21250934
- NTRK1: EXP from CTD PMID:14708030 | susceptibility, IAGP PMID:21317683
- CNTN6: IAGP from ClinVar PMID:21681106
- EGFR: IEP PMID:12192610
- FHIT: IAGP from ClinVar PMID:21681106
- GRIK5: EXP from CTD PMID:18923069
- NOTCH4: IAGP PMID:16894623 | susceptibility, IAGP PMID:14732589
- CASP4: EXP from CTD PMID:21743468
- ABCA13: IAGP from ClinVar PMID:25741868
- NRXN1: EXP from CTD PMID:20157312; IAGP from ClinVar PMID:21681106; ISS from MouseDO
- PAFAH1B1: IEP PMID:16510495
- MACROD2: IAGP from ClinVar PMID:21681106
- GABRD: EXP from CTD PMID:18923069
- PPP3CA: IEP PMID:15820226
- DISC1: EXP from CTD PMID:20531374; IAGP PMID:10814723; IAGP PMID:18317464; 3 more | susceptibility, IAGP PMID:15386212
- PLCL2: EXP from CTD PMID:21822266
- SLC18A1: IAGP PMID:18451639
- TSPAN18: EXP from CTD PMID:22037552
- PTPRT: IAGP from ClinVar PMID:21681106
- GSTM1: susceptibility, IAGP PMID:11181039; IAGP PMID:15318028
- FYN: IAGP PMID:12670706
- VPS13B: IAGP from ClinVar PMID:21681106
- DLG1 (discs large MAGUK scaffold protein 1): EXP from CTD PMID:12421351
- CNP: IAGP PMID:16389193 | susceptibility, IAGP PMID:16891421
- ADCY7: EXP from CTD PMID:21822266
- MBD2: susceptibility, IAGP PMID:24849540
- HPS4: susceptibility, IAGP PMID:23563589
- LRSAM1: IAGP from ClinVar PMID:25741868
- DGCR2: EXP from CTD PMID:21822266
- BTG1: EXP from CTD PMID:16223876
- MAGEC1: EXP from CTD PMID:21822266
- S100B: IEP PMID:19539717 | susceptibility, IAGP PMID:15670788
- LRP1: EXP from CTD PMID:21743468
- NDEL1: IEP PMID:16510495
- PLLP: IEP PMID:15334603
- AHI1: EXP from CTD PMID:20371615
- SLC6A1: EXP from CTD PMID:18923069; IAGP from ClinVar PMID:28492532; ISS from MouseDO
- TH: IAGP from ClinVar PMID:20301610
- DLG2 (discs large MAGUK scaffold protein 2): IAGP from ClinVar PMID:21681106
- SLC25A27: susceptibility, IAGP PMID:17066476
- NRGN: EXP from CTD PMID:17140601
- GRIN2B: EXP from CTD PMID:18583979; IAGP PMID:16549338; IDA PMID:17224684; 1 more
- DRD3: EXP from CTD PMID:10523822; IAGP from ClinVar; IAGP from OMIM; 2 more | susceptibility, IAGP PMID:1362221
- TNFRSF11B: IEP PMID:20861651
- PML: EXP from CTD PMID:21822266
- MAGI2: EXP from CTD PMID:25653350; IAGP from ClinVar; ISS from MouseDO
- GRM8: IAGP PMID:15211621
- TRAK1: EXP from CTD PMID:21822266
- CCDC137: EXP from CTD PMID:21743468
- CABP1: IEP PMID:17719205
- NPRL2: EXP from CTD PMID:21822266
- RGS12: EXP from CTD PMID:21822266
- DRD1: EXP from CTD PMID:18583979
- HECW2: IAGP from ClinVar PMID:21681106
- PTGS2: ISO PMID:17881518
- CNR1: EXP from CTD PMID:21513772 | susceptibility, IAGP PMID:11803524; IAGP PMID:15613777 | treatment, ISO PMID:19854030
- HLA-DRB1: EXP from CTD PMID:16223876
- DAO (D-amino acid oxidase): EXP from CTD PMID:18583979 | susceptibility, IAGP PMID:14966479
- DISC2: EXP from CTD; IAGP from OMIM
- ARPC1A: IEP PMID:15098003
- NTNG2 (netrin G2): EXP from CTD PMID:17507910
- DMD: IAGP from ClinVar PMID:21681106
- MAOB: EXP from CTD PMID:20479760
- ASH2L: ISO PMID:23932495
- KDM1A: ISO PMID:23932495
- SHANK3: EXP from CTD; ISS from MouseDO
- RELN (reelin): EXP from CTD PMID:11126396; IEP PMID:11126396; ISS from MouseDO
- CSMD1: IAGP from ClinVar PMID:21681106; ISS from MouseDO
- SDF4: EXP from CTD PMID:21743468
- F2: EXP from CTD PMID:25821032
- SNCA (synuclein alpha): IEP PMID:19198857
- OXTR: EXP from CTD PMID:20196918 | ameliorates, ISO PMID:30218618
- SLC1A1: EXP from CTD
- DPP10: IAGP from ClinVar PMID:21681106
- ADGRF4: EXP from CTD PMID:21822266
- CLDN5 (claudin 5): IAGP PMID:15363474
- NTNG1: EXP from CTD PMID:17507910
- HTR6: EXP from CTD PMID:12165372
- HTR7: EXP from CTD PMID:12165372
- CREB1: IEP PMID:10891039
- IL6R (interleukin 6 receptor): EXP from CTD PMID:8067274
- TRPV3 (transient receptor potential cation channel subfamily V member 3): IAGP PMID:21970977
- OPRM1: susceptibility, IAGP PMID:37659266
- HCAR2: EXP from CTD PMID:18639743
- ESAM: EXP from CTD PMID:21822266
- PGBD1: EXP from CTD PMID:22037552
- FRMPD4: ISO PMID:25778620
- PCM1: EXP from CTD PMID:19048012
- FAM3D: EXP from CTD PMID:21822266
- GRIK2: EXP from CTD PMID:18923069
- MTHFR: EXP from CTD PMID:16641680; IAGP from OMIM; IAGP from ClinVar PMID:15048559; 2 more | susceptibility, IAGP PMID:16172608
- ALS2CL: EXP from CTD PMID:21743468
- PDE4B: EXP from CTD PMID:16293762
- PCDH15: IAGP from ClinVar; IAGP from ClinVar PMID:21681106
- EIF5: EXP from CTD PMID:21743468
- INPP5A: EXP from CTD PMID:21822266
- ACE: IEP PMID:26296754
- PPARGC1A: ISO PMID:23348010
- CHI3L1: EXP from CTD; IAGP from ClinVar PMID:25741868 | susceptibility, IAGP from OMIM
- CYFIP1: IAGP PMID:20298200
- NTRK2: IEP PMID:21223646
- TEKT5: EXP from CTD PMID:21822266
- MT-ND4: EXP from CTD PMID:14623372; IAGP PMID:14623372; IAGP PMID:16538224
- EGF: IEP PMID:12192610
- PPP3CC: IAGP PMID:12851458; IEP PMID:15820226
- CHL1: EXP from CTD PMID:11986985; IAGP PMID:11986985
- KMO: IEP PMID:21036897 | treatment, ISO PMID:29030243
- AKAP11: EXP from CTD PMID:35410376
- GSK3A: EXP from CTD PMID:16223876
- HP: EXP from CTD PMID:18583979
- LAMA2: EXP from CTD PMID:21822266
- ARHGAP18: IAGP PMID:19065146
- MBNL1: IEP PMID:17464717
- RTN4: EXP from CTD PMID:20071518
- GRIN2A: IAGP PMID:17011703; IDA PMID:18534564
- SBNO1: EXP from CTD PMID:21743468
- MBD5: IAGP from ClinVar PMID:21681106
- MED15: IAGP PMID:12497610
- CPLX2: EXP from CTD PMID:11483314; ISS from MouseDO
- NCSTN: IAGP PMID:21364883; IAGP PMID:27008863; ISO PMID:27008863; 1 more
- PNPO (pyridoxamine 5'-phosphate oxidase): IAGP from ClinVar PMID:17216302
- GRID2: IAGP from ClinVar PMID:21681106
- FASTKD5: EXP from CTD PMID:21822266
- ZNF565: EXP from CTD PMID:21743468
- MSRA (methionine sulfoxide reductase A): IAGP from ClinVar PMID:21681106
- RGS9: EXP from CTD PMID:17318883
- GPR153: EXP from CTD PMID:21822266
- NGF: IEP PMID:14870957
- AMIGO1: ISO PMID:26240432
- ERBB4: IAGP from ClinVar; ISO PMID:20467458
- CTNND2: IAGP from ClinVar PMID:21681106 | susceptibility, IAGP PMID:24256404
- FOXP2: IAGP PMID:16538183; IAGP PMID:22404659
- ZDHHC8: IEA from GAD PMID:15118671
- APOE: EXP from CTD PMID:18583979; IEA from GAD PMID:15118671
- KLF12: EXP from CTD PMID:21822266
- MET: EXP from CTD PMID:20080979
- IMPA2: IAGP PMID:11317223
- TCF4: IAGP from ClinVar; ISS from MouseDO
- APOA4: EXP from CTD PMID:25821032; IEP PMID:12836058
- FEZ1 (fasciculation and elongation protein zeta 1): IEP PMID:16510495
- OPA1: IEP PMID:21397211
- MBP: ISO PMID:22750584
- CHRM2: IAGP PMID:20691427
- COMT: EXP from CTD PMID:16234811; IAGP PMID:12402217; IAGP from ClinVar PMID:15645182; 1 more | susceptibility, IAGP PMID:19881467 | treatment, IDA PMID:26255563
- GRIA4: susceptibility, IAGP PMID:12497607
- KDR: EXP from CTD PMID:21647420
- NOS1: EXP from CTD PMID:18923069; ISO PMID:20802999
- CAMK2B: EXP from CTD PMID:11042361
- DPP6: IAGP from ClinVar PMID:21681106
- NKAPL: EXP from CTD PMID:22037552
- MC4R: IAGP from ClinVar PMID:10199800
- MAPK3: IEP PMID:25048004
- PRKN: IAGP from ClinVar; IAGP from ClinVar PMID:21681106
- AS3MT: EXP from CTD PMID:27158905
- FZD3: IAGP PMID:14642436; IAGP PMID:15274031
- CPLX1: EXP from CTD PMID:14708030
- LPP: IAGP from ClinVar PMID:21681106
- PAICS: IAGP PMID:19850283
- ATF2: IEP PMID:10891039
- TAMALIN: IEP PMID:26048293; ISO PMID:25778620
- IL6: EXP from CTD PMID:8067274
- KPNA1: EXP from CTD PMID:21743468
- DIXDC1: EXP from CTD PMID:27752079
- GRM2: EXP from CTD PMID:18923069; ISO PMID:28265857
- TAP1: IAGP PMID:19217216
- RB1CC1: EXP from CTD PMID:21822266
- SYNGR1 (synaptogyrin 1): IAGP from ClinVar PMID:25741868
- GAD1 (glutamate decarboxylase 1): EXP from CTD PMID:15560956; IDA PMID:18534564; IDA PMID:21250934 | onset, IEP PMID:17942719
- NCDN: IEP PMID:26048293; ISO PMID:25778620
- DNMT3B: susceptibility, IAGP PMID:19576953
- GABRB2: EXP from CTD PMID:18583979; IAGP from ClinVar PMID:25741868
- PAG1: EXP from CTD PMID:21822266
- PTPRM: IAGP from ClinVar PMID:21681106
- KCNN3 (potassium calcium-activated channel subfamily N member 3): IAGP PMID:9672903 | onset, IAGP PMID:12007452
- RTN4R (reticulon 4 receptor): EXP from CTD; IAGP from ClinVar; IAGP from ClinVar PMID:15532024; 1 more | susceptibility, IAGP from OMIM
- HNRNPA3: EXP from CTD PMID:16223876
- BCL11A: IAGP PMID:25938782
- BECN1: ISO PMID:24365867
- NPAS3: IAGP from ClinVar PMID:21681106
- GOT2: ISO PMID:23942359
- CELF2: EXP from CTD PMID:21822266
- PLCB1: EXP from CTD PMID:17667964; ISS from MouseDO
- SELENBP1: EXP from CTD PMID:16223876
- GRM3: EXP from CTD PMID:18256595
- SPG11: IAGP from ClinVar PMID:19194956
- DRD4: EXP from CTD PMID:18583979; IEP PMID:8413587
- HTR2C: treatment, IAGP PMID:8742444
- HTR2A: EXP from CTD PMID:14708030; IEA from GAD PMID:15118671; ISO PMID:23291154; 1 more | susceptibility, IAGP from OMIM
- DPYD: EXP from CTD PMID:21822266
- KDM2B (lysine demethylase 2B): EXP from CTD PMID:21743468
- FOXP1: IAGP PMID:26460480
- TAF13: IAGP from ClinVar PMID:21681106
- NRG3: EXP from CTD PMID:20713722; ISS from MouseDO
- ZNF480 (zinc finger protein 480): EXP from CTD PMID:21743468
- SYP: EXP from CTD PMID:11483314
- CFAP65: EXP from CTD PMID:21822266
- A1BG: EXP from CTD PMID:25821032
- ZNF530: EXP from CTD PMID:21822266
- VPS35: EXP from CTD PMID:21822266
- IL1B: EXP from CTD PMID:18583979
- SHOX: IAGP from ClinVar PMID:21681106
- ELK1: IEP PMID:10891039
- AFG2A: EXP from CTD PMID:21822266
- UGT1A3: EXP from CTD PMID:21822266
- SLC26A8: EXP from CTD PMID:21822266
- EPHX2: EXP from CTD PMID:30890645
- HAAO: IEP PMID:21036897
- LRP8: IAGP PMID:22419519
- CHD4: EXP from CTD PMID:21743468
- GRM5: IEP PMID:25778620; IEP PMID:26048293; ISS from MouseDO
- MAP2: IEP PMID:20092829
- RBFOX1: IAGP from ClinVar PMID:21681106
- CHD3: IAGP from ClinVar PMID:22495309
- B3GAT2: susceptibility, IAGP PMID:20950796
- SETDB1 (SET domain bifurcated histone lysine methyltransferase 1): IEP PMID:23815974
- TPH1: EXP from CTD PMID:18583979; IAGP PMID:15211625
- NRIP1: EXP from CTD PMID:21743468
- CBLIF: EXP from CTD PMID:21822266

Genes annotated directly: IAGP from ClinVar (66):
DHCR24, KMT5B, WWOX, DNAH9, KIT, ATXN1, KANK1, BBS9, SLC9A3, DYSF, SH3TC2, IL1RAPL1, GPHN, CLCN4, PDSS1, PRLR, PTEN, KCNT1, GRXCR1, RASGRP1, CTNNA1, PIEZO2, DNAAF5, SLC2A9, GYS2,
GABRB3, NBAS, CHN2, PACS1, TANC2, SCNN1B, WARS1, NDUFA10, NFIB, SMOC2, FBP1, MYO1E, GPD1L, PHACTR1, KIF5A, CRB1, ASH1L, GABRA5, PNPT1, MMP20, GLB1, LMX1A, GSS, RBPJ, SCAPER,
SPEF2, FARS2, PIGN, FREM2, ATRX, ZMYND11, OPCML, JAM3, ARSB, RSRC1, LRBA, DYM, EXOC6B, HNRNPU, SCG3, PRKG1

Genes annotated directly: ISS from MouseDO (26):
- AVPR1A (arginine vasopressin receptor 1A)
- BACE1 (beta-secretase 1)
- CHST3 (carbohydrate sulfotransferase 3)
- CTSC (cathepsin C)
- GNAS (GNAS complex locus)
- GRIN1 (glutamate ionotropic receptor NMDA type subunit 1)
- HIVEP2 (HIVEP zinc finger 2)
- KIF3B (kinesin family member 3B)
- LRRTM1 (leucine rich repeat transmembrane neuronal 1)
- MAP2K7 (mitogen-activated protein kinase kinase 7)
- MAP6 (microtubule associated protein 6)
- MDK (midkine)
- NLGN2 (neuroligin 2)
- NR4A2 (nuclear receptor subfamily 4 group A member 2)
- PDGFRB (platelet derived growth factor receptor beta)
- PPARA (peroxisome proliferator activated receptor alpha)
- PPM1G (protein phosphatase, Mg2+/Mn2+ dependent 1G)
- PPP3R1 (protein phosphatase 3 regulatory subunit B, alpha)
- SNAP25 (synaptosome associated protein 25)
- SRGAP3 (SLIT-ROBO Rho GTPase activating protein 3)
- SRR (serine racemase)
- SYNGAP1 (synaptic Ras GTPase activating protein 1)
- TAAR1 (trace amine associated receptor 1)
- YWHAZ (tyrosine 3-monooxygenase/tryptophan 5-monooxygenase activation protein zeta)
- ZIC2 (Zic family zinc finger 2)
- ZNF521 (zinc finger protein 521)

Shown not to apply (10):
- BRD1 : no association, IAGP PMID:19908236
- CNP : no association, IAGP PMID:17306456
- DRD3 : no association, IAGP PMID:8225313
- FOXP2 : no association, IAGP PMID:22404659
- FZD3 : no association, IAGP PMID:15657645
- GAD1 : no association, IAGP PMID:17303389
- GRIK1 (glutamate ionotropic receptor kainate type subunit 1): no association, IAGP PMID:11702055
- HNMT (histamine N-methyltransferase): no association, IAGP PMID:10898922
- NCSTN : no association, IAGP PMID:21364883; IAGP PMID:27008863
- NOTCH4 : no association, IAGP PMID:15211628

Further genes annotated to more specific terms (3):
DPYSL2, PAX6, RBM12

Disease: schizophrenia
A psychotic disorder that is characterized by a disintegration of thought processes and of emotional responsiveness.
Identifier: DOID:5419
Synonyms: dementia praecox; schizophrenia-1; schizophrenias; SCHIZOPHRENIA SUSCEPTIBILITY LOCUS, CHROMOSOME 1p-RELATED; schizophrenia with or without an affective disorder; schizophrenic disorder
Parent terms: is a psychotic disorder
Child terms with annotated genes: schizophrenia 4 (1); schizophrenia 6 (1); schizophrenia 9 (1); schizophrenia 15 (1); schizophrenia 18 (1); schizophrenia 19 (1); paranoid schizophrenia (4); Catatonic Schizophrenia (1); schizophrenia 17 (1)
